Gene set: Acyl chain remodelling of PC
Species: Homo sapiens
Database: Harmonizome dataset Reactome Pathways 2014
Link: http://www.reactome.org/PathwayBrowser/#/R-HSA-1482788
Set type: pathway

Genes (25):
PLA2G4B, PNPLA8, PLA2G4D, PLA2G2F, PLA2G3, PLA2G2E, PLA2G4C, PLA2G5, PLBD1, PLA2G6, PLA2G4A, PLA2G4E, PLB1, LPCAT3, PLA2G2A, PLA2G2D, PLAAT3, LPCAT1, PLA2G1B, LPCAT2, PLA2G10, PLA2G12A, LPCAT4, MBOAT2, PLA2G4F
